microRNA set: PXK
Species: Homo sapiens
Database: miEAA, miRTarBase mature

microRNAs (41):
hsa-miR-489-3p, hsa-miR-130a-3p, hsa-miR-526b-3p, hsa-miR-519a-3p, hsa-miR-106a-5p, hsa-miR-578, hsa-miR-4309, hsa-miR-548m, hsa-miR-577, hsa-miR-6792-5p, hsa-miR-548ah-5p, hsa-miR-519b-3p, hsa-miR-101-5p, hsa-miR-519d-3p, hsa-miR-519c-3p, hsa-miR-106b-5p, hsa-miR-4295, hsa-miR-4662a-3p, hsa-miR-6730-5p, hsa-miR-301b-3p, hsa-miR-17-5p, hsa-miR-501-5p, hsa-miR-5681a, hsa-miR-500a-5p, hsa-miR-454-3p,
hsa-miR-93-5p, hsa-miR-4503, hsa-miR-548p, hsa-miR-3666, hsa-miR-3198, hsa-miR-301a-3p, hsa-miR-4653-3p, hsa-miR-20b-5p, hsa-miR-20a-5p, hsa-miR-3609, hsa-miR-744-5p, hsa-miR-130b-3p, hsa-miR-488-3p, hsa-miR-513b-3p, hsa-miR-526b-5p, hsa-miR-4796-3p
